EphA5 (EPH receptor A5)
Homo sapiens, KEA3, NetworKIN library

Content: substrates predicted by NetworKIN

Predicted substrates (44):
ABLIM1, ARNT, BCAR1, BLK, CBL, CD247, CDK5, CLDN10, CNGA2, CTNND1, EFNB1, EFNB2, EPHA1, EPHA2, EPHA3, EPHA4, EPHA5, EPHA6, EPHA7, EPHA8, EPHB1, EPHB3, EPHB4, FGR, FYN,
GRB2, LCK, LYN, MEGF10, NFIB, NGEF, NLGN1, NPTX1, NRP1, PIK3R1, RASA1, SEMA3C, SRC, STAT3, TIAM1, UNC5B, VAV2, VAV3, YES1
